# Primary differentiated carcinoma of thyroid gland

Organism: Homo sapiens
Source: DisGeNET, all sources
Class: Neoplastic Process

Score 0.1 to 0.3 (6):
- BRAF (B-Raf proto-oncogene, serine/threonine kinase)
- SLC5A5 (solute carrier family 5 member 5)
- TG (thyroglobulin)
- TSHR (thyroid stimulating hormone receptor)
- SMUG1 (single-strand-selective monofunctional uracil-DNA glycosylase 1)
- LOC110806263

Score below 0.1, mostly text-mined (161):
FOXE1, GDF1, RET, RNH1, PPP1R13L, SHC3, VEGFA, F9, TAS2R38, PTCH1, TP53, CCDC6, FOLH1, SST, TERT, NKX2-1, XRCC3, PTTG1IP, PIK3CA, PIK3CB, PIK3CD, PIK3CG, VDR, XRCC1, ZNF395,
DIRC3, ATM, CDKN1C, CYP24A1, CYP27B1, EGFR, ELN, GTF2I, IGF1, IL10, KDR, NRAS, MAP2K7, TNF, XRCC2, ADIPOQ, GTF2IRD1, CD274, UGT1A1, HT, NAT2, NR0B1, AIC, ALK, AMFR,
CALCA, CAV1, CD44, CDKN2A, CRP, DIO2, TSC22D3, EFNB2, ERBB2, ERCC4, ETS1, FGF2, FGF13, FHIT, VEGFD, FOXO3, GGT1, GPI, GPX3, GSTT1, H2AX, NRG1, HIF1A, IGF1R, IGFBP3,
IL6, CXCL8, IL17A, IRS1, KRT19, LEP, LGALS3, LOX, NAA10, MCM7, MDK, MPZ, NHS, SLC26A4, PLAU, PMP22, PPARG, PTEN, PTGDS, RELA, RENBP, RFC3, RPA1, SDHD, SLC2A1,
SPINT1, SYT1, TFRC, THRB, TP53BP1, TPO, UGT1A, NR1H2, VHL, YY1, PAX8, TKTL1, FZD4, IRS2, PROM1, LPAR2, PTTG1, IL32, PJA2, TXNIP, WDR3, LPAR3, PATZ1, FOXP3, IL23A,
UGT1A10, UGT1A8, UGT1A7, UGT1A6, UGT1A4, UGT1A3, CASZ1, NEIL3, LGR4, SEPTIN11, LGR6, GORASP1, WNK1, TCEAL4, SLC8B1, PDCD1LG2, HOPX, MRGPRX3, MRGPRX4, CYP2R1, GPR151, OXER1, SPATA13, GPRC6A, MRGPRX1,
MIR20A, MIR221, MIR222, MIR30A, VN1R17P, GPR166P, GGTLC5P, GGTLC3, GGT2P, GGTLC4P, H3P10

UMLS: C4722172
